resistance to chemicals: decreased ((-)-antofine)
Saccharomyces cerevisiae S288C, Saccharomyces Genome Database phenotype annotations

Parent terms: is a resistance to chemicals: decreased

Genes whose perturbation gives this phenotype (3):
- GDH1 (glutamate dehydrogenase (NADP(+)) GDH1): null, heterozygous diploid, growth inhibited by 23% compared to 2.5% in wt cells PMID:31186319
- RRD1 (peptidylprolyl isomerase RRD1): null, heterozygous diploid, growth inhibited by 12.5% compared to 2.5% in wt cells PMID:31186319
- RXT2 (Rxt2p): null, heterozygous diploid, growth inhibited by 15.5% compared to 2.5% in wt cells PMID:31186319
